Organism: Homo sapiens
Source: Harmonizome dataset CTD Gene-Chemical Interactions
Set type: chemical
Association: gene-chemical associations by manual literature curation
Measurement: association by literature curation

Genes (50):
- CYP3A5 (cytochrome P450 family 3 subfamily A member 5)
- CHAT (choline O-acetyltransferase)
- CYP3A7 (cytochrome P450 family 3 subfamily A member 7)
- IL13 (interleukin 13)
- HTR2A (5-hydroxytryptamine receptor 2A)
- NOTCH4 (notch receptor 4)
- TAC1 (tachykinin precursor 1)
- CYP2B6 (cytochrome P450 family 2 subfamily B member 6)
- HRAS (HRas proto-oncogene, GTPase)
- ESR1 (estrogen receptor 1)
- AR (androgen receptor)
- IL4 (interleukin 4)
- DVL2 (dishevelled segment polarity protein 2)
- ABCB1 (ATP binding cassette subfamily B member 1)
- TNF (tumor necrosis factor)
- ALB (albumin)
- RHOA (ras homolog family member A)
- CYP1A2 (cytochrome P450 family 1 subfamily A member 2)
- MGLL (monoglyceride lipase)
- IL12B (interleukin 12B)
- GC (GC vitamin D binding protein)
- SULT1A1 (sulfotransferase family 1A member 1)
- BCHE (butyrylcholinesterase)
- EGFR (epidermal growth factor receptor)
- EZR (ezrin)
- CYP2C8 (cytochrome P450 family 2 subfamily C member 8)
- HTR1A (5-hydroxytryptamine receptor 1A)
- CYP2C9 (cytochrome P450 family 2 subfamily C member 9)
- SULT2A1 (sulfotransferase family 2A member 1)
- DDB2 (damage specific DNA binding protein 2)
- IFNG (interferon gamma)
- CYP2C19 (cytochrome P450 family 2 subfamily C member 19)
- KIT (KIT proto-oncogene, receptor tyrosine kinase)
- TRIO (trio Rho guanine nucleotide exchange factor)
- RAC3 (Rac family small GTPase 3)
- CYP2E1 (cytochrome P450 family 2 subfamily E member 1)
- RXRB (retinoid X receptor beta)
- CYP3A4 (cytochrome P450 family 3 subfamily A member 4)
- ACHE (acetylcholinesterase (Yt blood group))
- FAAH (fatty acid amide hydrolase)
- PON1 (paraoxonase 1)
- NR1I2 (nuclear receptor subfamily 1 group I member 2)
- CYP2D6 (cytochrome P450 family 2 subfamily D member 6 (gene/pseudogene))
- NCEH1 (neutral cholesterol ester hydrolase 1)
- IL17A (interleukin 17A)
- TP53 (tumor protein p53)
- CTNNB1 (catenin beta 1)
- IL6 (interleukin 6)
- NR1I3 (nuclear receptor subfamily 1 group I member 3)
- IL5 (interleukin 5)

Gene list: Parathion
An organothiophosphate insecticide that has formula C10H14NO5PS. (Chemical Entities of Biological Interest Ontology, CHEBI_27928)
Link: http://ctdbase.org/detail.go?type=chem&acc=D010278
